Gene set: Leptin and adiponectin(Mus musculus)
Species: Mus musculus (genes given as human orthologs)
Database: Harmonizome dataset WikiPathways Pathways 2014
Link: http://www.wikipathways.org/instance/WP683_r71946
Set type: pathway

Genes (10):
- LEPR (leptin receptor)
- PRKAB1 (protein kinase AMP-activated non-catalytic subunit beta 1)
- ADIPOR1 (adiponectin receptor 1)
- ACACA (acetyl-CoA carboxylase alpha)
- PRKAG1 (protein kinase AMP-activated non-catalytic subunit gamma 1)
- PRKAA1 (protein kinase AMP-activated catalytic subunit alpha 1)
- LEP (leptin)
- ADIPOQ (adiponectin, C1Q and collagen domain containing)
- CPT1A (carnitine palmitoyltransferase 1A)
- ADIPOR2 (adiponectin receptor 2)
